Brachyuromys betsileoensis: curated Gene Ontology annotations
Source: UniProt-GOA
Evidence codes: ISS sequence or structural similarity

mitochondrial inner membrane (cellular component, GO:0005743)
- MT-CYB (Cytochrome b): located in, ISS
